Organism: Candida albicans SC5314
Source: Gene Ontology annotations
Aspect: molecular function
Evidence codes: IBA biological aspect of ancestor

Genes annotated directly (3):
- CAALFM_C602190CA: enables, IBA
- MPS1: enables, IBA
- RIM111: enables, IBA

Further genes annotated to more specific terms (3):
HST7 MKK2 PBS2

GO term: protein serine/threonine/tyrosine kinase activity
Catalysis of the reactions: ATP + a protein serine = ADP + protein serine phosphate; ATP + a protein threonine = ADP + protein threonine phosphate; and ATP + a protein tyrosine = ADP + protein tyrosine phosphate.
Identifier: GO:0004712
Synonyms: dual-specificity kinase activity; dual-specificity protein kinase
Parent terms: is a protein kinase activity
Child terms with annotated genes: MAP kinase kinase activity (3)
